Gene list: RYK human kinase ARCHS4 coexpression
Species: Homo sapiens
Database: Enrichr library ARCHS4 Kinases Coexp
Set type: genes whose expression correlates most with the named gene across public RNA-seq samples
Resource: http://amp.pharm.mssm.edu/archs4

Genes (299):
TWSG1, PTK7, SACS, YES1, NUCKS1, MTHFD2, LAMC1, ATMIN, AMOTL2, TRIO, BPNT2, EIF4G1, EXT2, PKN2, DOCK1, SPRED1, EPHB4, GPX8, MTFR1, DESI2, TARS1, FNDC3B, HDLBP, ADGRL2, PRKCI,
SLC16A1, GNPNAT1, MYO1B, CRTAP, NXN, SNX33, PXDN, PPP4R1, CCT3, DEPDC1, EPRS1, LMAN1, LMNB2, SH3BP4, POFUT1, MAN2A1, QSER1, RAD21, NDST1, SEC23A, PRKDC, KIRREL1, CNOT1, PLOD2, MET,
PTGFRN, FSTL1, XPOT, CLTC, ITGAV, GTF3C1, CRIM1, SEMA3C, RAB23, RP11-206F17.2, ITGB1, ADGRA3, SLMAP, EIF4B, ACO1, G3BP1, CCND1, ECPAS, TTK, GCN1, HSPD1, CTNNB1, IL6ST, FKBP10, HECTD1,
EXT1, PHLDB2, DPY19L1, UBFD1, IQGAP1, KPNA4, TRIP12, SLC38A2, PLEKHA8, TEAD2, PCYOX1, MLEC, IARS1, CTBP2, DDR2, DNMBP, STT3B, TASOR2, DNAJC13, CALU, BUB1, HEATR1, PIK3C2A, ZDHHC20, FXR1,
PTPN12, IPO11, JPT2, CUL4A, KCTD3, PDCD11, CTNNA1, DDX4, GPBP1L1, POGLUT3, ZFP91, AHCTF1, LIMA1, VCL, CDYL, CCT6A, CEP55, TEAD1, OSMR, HDGF, BLTP2, KIF23, FZD6, LAMB1, PARD3,
UBP1, NUFIP2, CDC42BPB, HMGA2, TPM4, ICMT, ABL1, LRP6, KPNB1, GALNT1, CKAP4, SACK1D, RAI14, ACSL3, MAL2, SENP3, RALGAPB, MEX3C, TOMM70, COL5A2, DSG2, MTHFD1L, SASH1, PARVA, CTNND1,
CSE1L, SSR3, GJA1, SLK, ARHGAP29, SH3D19, RAD23B, EPHA2, AMOTL1, CDCA4P1, SLC25A13, MIB1, ZNF664, LRPPRC, UBE3C, RIC1, AJUBA, LAMB2, BTN2A3P, RRAS2, CAVIN1, GANAB, PIP5K1A, IPO5, RASSF8,
PTPRK, TMEM245, SMAD4, FRMD6, GNG12, DAG1, MCFD2, TPX2, ITGB5, CSDE1, ANO6, IRS1, PDIA4, NUP153, TM9SF3, CYFIP1, TWF1, TBC1D16, SEPTIN10, KIF13A, RCN1, ADAM9, SEPTIN2, ANLN, B4GALT2,
MYO1C, FAT1, CANX, TEAD3, ESRP1, KTN1, NCKAP1, FBN1, NAA50, ASCC3, ARFGEF1, IPO7, PTPN13, PTPN11, HSP90B1, ARHGAP11A, ACACA, NUP205, CAV2, ECT2, SRSF1, UBA2, DDX42, FLNB, DLG1,
UGGT1, STRN, XRCC5, ITPRID2, SFRP1, ASPH, VANGL1, NOTCH2, CLIC4, RBM12, AC090094.1, XPO1, ICE1, SYNCRIP, ANTXR1, GOLGA4, ATP13A3, CCT5, IGF2BP3, LAPTM4B, CDK2AP1, PSME4, COL4A5, CAPRIN1, FZD7,
SERPINH1, CNOT12, NUDT21, PLCB3, ENTPD7, RCC2, UBR5, RARG, IARS2, URI1, TNPO1, PDS5A, KDM1A, AHCY, MYOF, WAPL, BNC1, CCT4, KIF20A, ANAPC1, FERMT2, SELENOI, TJP1, ALDH18A1, RANBP2,
NSD1, CTNNAL1, SHC1, TRAM2, CPD, PTPN14, GTF2IP4, CKAP5, PDIA6, DAZL, ROCK2, USO1, CCNB1, PANK3, LGR4, EIF3B, SMC4, CALD1, ARHGAP42, SLC39A7, ETF1, TANC1, WWC2, PALLD
